Bungarus candidus: curated Gene Ontology annotations
Source: UniProt-GOA
Evidence codes: EXP inferred from experiment; ISS sequence or structural similarity

extracellular region (cellular component, GO:0005576)
- P81782 (Bucandin): located in, EXP PMID:11053837
- A1IVR7 (Alpha-elapitoxin-Bc2c): located in, ISS
- P81783 (Candoxin): located in, EXP PMID:11884390
- P84471 (Kunitz-type serine protease inhibitor homolog T1-1 B chain): located in, EXP PMID:14769867
- Q7T3J2 (Alpha-bungarotoxin, isoform A31): located in, EXP PMID:14505938
- A1IVR9 (Alpha-elapitoxin-Bc2b): located in, ISS
- P85140 (Alpha-bungarotoxin N3): located in, EXP PMID:19728988
- P83346 (Bucain): located in, EXP PMID:12351845
- P84470 (Kunitz-type serine protease inhibitor homolog T2 B chain): located in, EXP PMID:14769867
- P84473 (Kunitz-type serine protease inhibitor homolog T1-2 B chain): located in, EXP PMID:14769867
- P84474 (Basic phospholipase A2 T2 A chain): located in, EXP PMID:14769867
- P84475 (Basic phospholipase A2 T1-1 A chain): located in, EXP PMID:14769867
- P84472 (Basic phospholipase A2 T1-2 A chain): located in, EXP PMID:14769867

A2-type glycerophospholipase activity (molecular function, GO:0004623)
- P84474: enables, ISS
- P84475: enables, ISS
- P84472: enables, ISS
